Gene list: MP_ABNORMAL_CYSTIC_DUCT_MORPHOLOGY
Species: Mus musculus
Database: MSigDB 2026.2.Mm, Mammalian Phenotype Ontology
Description: any structural anomaly of the tubular structure that conducts gall bladder contents from the gall bladder to the common bile duct
Exact source: MP:0009493

Members (8):
Thbs1 Coro1c Trappc9 Ehbp1l1 Hes1 Shh Zmynd11 Rala
